Kinase: MST1R (macrophage stimulating 1 receptor)
Organism: Homo sapiens
Source: PTMsigDB
Category: kinase substrate sites from in vitro kinase-to-phosphosite screens

Substrates and sites (54):
- PSMC5 (proteasome 26S subunit, ATPase 5): Y113
- GAB1 (GRB2 associated binding protein 1): Y657
- MTPN (myotrophin): Y21
- USO1 (USO1 vesicle transport factor): Y655
- LDHB (lactate dehydrogenase B): Y240
- ARHGEF10 (Rho guanine nucleotide exchange factor 10): Y1244
- AP1AR (adaptor related protein complex 1 associated regulatory protein): Y110
- RPL4 (ribosomal protein L4): Y264
- INPPL1 (inositol polyphosphate phosphatase like 1): Y1135
- HNRNPU (heterogeneous nuclear ribonucleoprotein U): Y783
- TJP1 (tight junction protein 1): Y986; Y669
- DENR (density regulated re-initiation and release factor): Y27
- SNRNP27 (small nuclear ribonucleoprotein U4/U6.U5 subunit 27): Y127
- E9PLY5: Y23
- SAP30BP (SAP30 binding protein): Y149
- MYO1E (myosin IE): Y961
- PDLIM1 (PDZ and LIM domain 1): Y306
- UPF3B (UPF3B regulator of nonsense mediated mRNA decay): Y117
- CAST (calpastatin): Y701
- LMNA (lamin A/C): Y45
- EMD (emerin): Y161
- NAXE (NAD(P)HX epimerase): Y152
- GOT1 (glutamic-oxaloacetic transaminase 1): Y360
- PSMD9 (proteasome 26S subunit, non-ATPase 9): Y41
- PDCD6IP (programmed cell death 6 interacting protein): Y319
- SUGT1 (SGT1 assembly cochaperone of MIS12 kinetochore complex): Y251
- YTHDF2 (YTH N6-methyladenosine RNA binding protein F2): Y37
- ARHGAP5 (Rho GTPase activating protein 5): Y1109
- YBX1 (Y-box binding protein 1): Y158
- SCRIB (scribble planar cell polarity protein): Y1360
- MST1R (macrophage stimulating 1 receptor): Y1132; Y1133
- RPLP2 (ribosomal protein lateral stalk subunit P2): Y3; Y7
- SEC16A (SEC16 homolog A, endoplasmic reticulum export factor): Y2015
- ROBO1 (roundabout guidance receptor 1): Y1014
- KATNB1 (katanin regulatory subunit B1): Y382
- PABPC1 (poly(A) binding protein cytoplasmic 1): Y291; Y297
- RBM3 (RNA binding motif protein 3): Y117; Y118
- BAG3 (BAG cochaperone 3): Y86; Y93
- SHMT2 (serine hydroxymethyltransferase 2): Y207
- ACTR3 (actin related protein 3): Y16
- CAP1 (cyclase associated actin cytoskeleton regulatory protein 1): Y43
- EML4 (EMAP like 4): Y226
- TLN1 (talin 1): Y127
- LGALS1 (galectin 1): Y105
- CDK13 (cyclin dependent kinase 13): Y399
- MAP3K2 (mitogen-activated protein kinase kinase kinase 2): Y250
- BAIAP2 (BAR/IMD domain containing adaptor protein 2): Y164
- HSP90B1 (heat shock protein 90 beta family member 1): Y677
- SNAP29 (synaptosome associated protein 29): Y44
- CDC5L (cell division cycle 5 like): Y511
- CCT5 (chaperonin containing TCP1 subunit 5): Y274
- WARS1 (tryptophanyl-tRNA synthetase 1): Y316
- EIF3C (eukaryotic translation initiation factor 3 subunit C): Y148
- CHERP (calcium homeostasis endoplasmic reticulum protein): Y903
